# alpha,alpha-trehalase activity

Organism: Dictyostelium discoideum
Source: Gene Ontology annotations
Aspect: molecular function
Evidence codes: IBA biological aspect of ancestor; IEA electronic annotation; ISS sequence or structural similarity

Catalysis of the reaction: alpha,alpha-trehalose + H2O = 2 D-glucose.

Genes annotated directly (1):
- DDB_G0283473 (hypothetical protein): enables, IEA; ISS; IBA

Identifier: GO:0004555
Parent terms: is a trehalase activity
